Chemical and Drug Induced Liver Injury
Homo sapiens, Enrichr library DisGeNET

Set type: genes associated with a disease
Resource: https://www.disgenet.org

Genes (324):
HLA-DRB1, PPTC7, UBA5, KNG1, MIR484, ERLEC1, MIR218-1, HPX, ALDOB, VWF, CLU, MIR361, MIR766, MIR191, GSTM4, TMEM38B, SULT1E1, MIR192, CDC25B, MIR338, CYP8B1, HACL1, CDS1, MIR10B, HADHA,
MIR452, MIR1343, CADPS2, SOD2, APOE, GGH, MIR367, MIR29B2, PCOLCE, GSR, MIR33B, TMEM164, SLC10A7, DNAJB9, MIR21, SLC13A4, GADD45A, SNX18, MIRLET7C, SRP72, SERPINA6, ITPR1, MIR149, HAO2, COL3A1,
MIR151B, FGA, MIR99A, RIPK3, FADS2, MIR100, PAN2, KRT18, MIR629, MST1R, SELENBP1, MIR34C, TMED7, MIR193A, CYP2A6, MIR27B, ATOH8, MIR3615, MIR148A, CAT, AMBP, VIM, RBP1, LTF, MIR497,
CXCL10, MIR30A, HPD, HAVCR1, MIR1246, ADAM8, CYP2A7, GOT1, SORD, TF, NREP, TBXA2R, OAS1, MIR17, MIR362, IL1A, MIR130B, MIR4433B, CTNNB1, MIR29C, MIR23B, ENO1, CCL2, EPHX1, MIR141,
MIR423, PTGS2, MIR301A, MIR10A, MIR1273H, ADIPOQ, PZP, GSTM2, MIR3591, MIR132, TCTN1, MIRLET7D, F2RL3, ZDHHC23, SPP1, UGT1A9, MIR378C, CYP2C9, ARG1, MIR5196, MIR19A, GPT, SOD1, MIR6815, DHFR,
SULT1C3, MIR499A, MIR18A, MIR6852, AIFM1, TNF, MIR22, MIR23A, MIR503, LTB4R, MIR651, CYP2A13, PEX11A, NR1H4, ABCB1, MIR455, IL4, DGAT2, SESN2, IGF1, HRH2, MIRLET7G, CSF3, MIR1247, SOD3,
HLA-B, SLC25A29, FCMR, CHRM3, MIR217, MIR1303, MIR221, APOA1, MMP2, HLA-A, FLT1, TGFBR1, MIR764, MIR4492, SGF29, HLA-DQB1, TTR, CXCL1, TMEM117, ABCC2, PDK4, LRAT, FADS1, IL1R2, MIR625,
SLPI, CYP2E1, MIR194-1, PCYT1A, ATG5, CYP2C19, DSC2, MIR1290, NAT2, IFNG, MIR4516, NFE2L2, KITLG, COL14A1, MIR188, GSTP1, MIR410, FASN, ALB, MIR378I, MAP3K5, MIR328, MIR421, CYP1A2, IL1B,
ECHDC1, MIR142, HMGB1, MIR744, CP, EIF2AK1, MIR574, IFNA2, MAP1LC3B, CYP3A4, MIR1307, MIR181C, MIR1304, RDH13, AHR, MIR107, APOH, MIR5588, MIR122, MIR483, MIR34A, MIR337, MIR130A, WASL, MIR200C,
MIR1260B, HMOX1, LBP, CELA1, MIR125B2, HBA1, HBA2, GSTM1, PRKDC, MTHFR, IL11, MIR627, BAX, MIR660, MIR505, MIR4507, MIR335, BDH1, SPIN2A, PPARA, ABCC1, NOX4, MIR4448, MIR150, RGN,
MIR125B1, MIR1291, PLAT, MIR93, FMO3, IL22, MIR592, IL6, SERPING1, MIR7977, LGALS3, IL18, MIR320A, MIR6741, MIR345, OR51E2, MIR342, DHRS7, PTF1A, MIR1468, MIR193B, MIR30B, MIR1285-1, MIRLET7B, UNC93B1,
MIR152, GSTT1, MIR885, MIRLET7I, MIR1306, SLC22A8, NR1I3, TAGLN2, CTSE, PNP, MDH1, GSN, IL17A, CCDC80, NR1I2, BTD, MIR1249, NR1H3, MIR222, MIR532, MED1, S100A11, ARNT, PON1, POLG,
DNAJC12, CYP2B6, REEP5, ANXA2, SULT2B1, MIR589, GSTM3, GC, TALDO1, MIR7704, SORL1, CCR2, MIR1260A, MIR378A, GCLC, CA3, LCN2, EDEM1, MIR210, C3, NFXL1, ATP6V1D, PLG, MIR877
